Organism: Mus musculus
Source: Gene Ontology annotations
Aspect: biological process
Evidence codes: IDA direct assay; IEA electronic annotation; IGI genetic interaction; ISO sequence orthology

Genes annotated directly (3):
- Eif2ak3 (eukaryotic translation initiation factor 2 alpha kinase 3): involved in, IDA PMID:14676213
- Nck1 (non-catalytic region of tyrosine kinase adaptor protein 1): involved in, IGI with Nck2 PMID:14676213; IEA; ISO
- Nck2 (non-catalytic region of tyrosine kinase adaptor protein 2): involved in, IGI with Nck1 PMID:14676213; IEA

Further genes annotated to more specific terms (1):
Dnajc3

GO term: regulation of translation initiation in response to endoplasmic reticulum stress
Any process that modulates the frequency, rate or extent of translation initiation, as a result of endoplasmic reticulum stress.
Identifier: GO:0036491
Synonyms: regulation of translation initiation in response to ER stress
Parent terms: is a regulation of translation in response to endoplasmic reticulum stress; is a regulation of translational initiation in response to stress
Child terms with annotated genes: eiF2alpha phosphorylation in response to endoplasmic reticulum stress (1); positive regulation of translation initiation in response to endoplasmic reticulum stress (1)
